Hyperreflexia
Homo sapiens, DisGeNET, curated associations

UMLS: C0151889
Class: Finding

Associated genes (5):
- ABAT (4-aminobutyrate aminotransferase): score 0.40; CTD; 1 papers
- ATXN7 (ataxin 7): score 0.40; CTD; 1 papers
- CHRNB2 (cholinergic receptor nicotinic beta 2 subunit): score 0.30; CTD; 1 papers
- PMP22 (peripheral myelin protein 22): score 0.30; CTD; 1 papers
- TTPA (alpha tocopherol transfer protein): score 0.30; CTD; 1 papers
